Organism: Sus scrofa
Source: Gene Ontology annotations
Aspect: biological process
Evidence codes: IBA biological aspect of ancestor; IEA electronic annotation

Genes annotated directly (1):
- SIX2 (SIX homeobox 2): involved in, IEA

Genes annotated directly: involved in, IBA (7):
LOC100524517 CER1 CDX2 CDX4 CDX1 LEFTY2 KRIT1

Further genes annotated to more specific terms (15):
LHX1, MESP1, MESP2, NEUROG1, PLD6, PRICKLE1, SHH, TDRD1, TDRD5, TDRD6, TDRD7, TDRKH, TIFAB, WNT5A, WT1

GO term: anterior/posterior axis specification
The establishment, maintenance and elaboration of the anterior/posterior axis. The anterior-posterior axis is defined by a line that runs from the head or mouth of an organism to the tail or opposite end of the organism.
Identifier: GO:0009948
Parent terms: is a axis specification; part of anterior/posterior pattern specification
Child terms with annotated genes: oocyte anterior/posterior axis specification (6); anterior/posterior axis specification, embryo (10); polarity specification of anterior/posterior axis (1); somite rostral/caudal axis specification (2); primitive streak formation (2)
